Organism: Homo sapiens
Source: Enrichr library Rummagene signatures
Set type: gene sets mined from supplementary tables of open-access papers
Resource: https://rummagene.com/

Labelled down (236):
KCNN2, SLC5A1, CLDN7, H2BC26, SUGCT, TTLL6, PLA2G7, LRRC31, STX19, ANKRD34B, PDE6A, GGT3P, NOX1, SCNN1B, CCDC160, MAB21L3, NR2E1, KRT2, OVOL1, DDT, AURKB, DLL3, ASCL1, MAP6D1, TESC,
CHGA, KRT36, SAA2, TMEM63A, CDC20, GGTLC2, PLK1, TDO2, PLA2G2F, TK1, CRISP3, SLCO1B3, NCAPG, RDM1, MNX1, BEND3, SLC7A11, SLCO1B7, SLC22A16, KLC3, OLIG1, ALOX15, C2CD4D, PKMYT1, GGTLC3,
GJB1, RTN4RL1, NME1-NME2, CLEC18A, KLHL35, RFX6, BARX1, NEIL3, CFAP157, UHRF1, KSR2, H2BC13, H2BC5, SAMD13, CDH7, GGT1, CDC45, CGA, TEDC2, GSC, HS3ST4, CALCA, NME2, SV2C, LRRC75B,
NKAIN1, GRP, KCNH8, BCL2L10, RIBC2, GMNN, EME1, SPTBN2, SPC24, TMEM125, ATP10A, DNAH8, NME2P1, ASRGL1, RASSF10, PTK7, DDTL, SLC25A18, XDH, LRG1, GRAMD2A, BIRC5, CYP27B1, NEK2, WNK2,
SRCIN1, TRIM46, LRGUK, USP43, CABP4, ENPP3, PBK, RTN1, TROAP, TDRD6, LRRC7, PEX10, CLDN8, ROPN1B, PLEKHN1, LMTK3, RHOV, CCDC7, ERICH6, GGTLC1, UFSP1, CARD14, RHBDL1, RGL2, TMEM45B,
INSL5, PIGR, CFAP119, KIF4A, SPACA4, TNFRSF18, AGMAT, LRRC56, SAXO2, KIF4B, ESPL1, BUB1B, KLK12, CPB1, KCNC2, EPHA10, RRM2, APLN, EPCAM, NKX2-8, DNAJB13, CFTR, DLGAP5, PLEKHD1, TMSB15A,
MELK, CDH4, SAA1, PDSS2, ADGRV1, CATIP, RHPN1, CDC25C, SLPI, REXO2, HAP1, F5, PCSK6, RAB17, SPAG5, GGT2P, CASKIN1, PTTG2, OIP5, FASN, EDARADD, ROPN1, PROZ, IL20RA, LAMP5,
ZNF467, LMNTD2, CCDC78, PRR16, TMC5, S100A2, PTTG1, PRR7, RSPH1, HPN, IRX4, RAB26, SAA4, EN2, SHROOM1, CLDN3, B4GALNT4, RTN4R, AMHR2, H2AC25, CCNO, HOXD1, UBE2C, LEAP2, GTSE1,
CLEC18C, SFN, SLC26A2, SLC10A4, TAC1, VSTM2L, CXCL14, F12, SLCO1B1, CCNB2, PTTG3P, SYT13, STEAP4, FOXB2, OPLAH, COL9A2, ISX, DERL3, GRIN1, MND1, CDH22, RPL36A, CLEC18B, SCG2, TERT,
PTPRN, PLPP4, ACER3, FAAP24, DNPH1, CDR2L, PRSS27, MMP12, LRRC73, PRSS8, PCDH8

Gene set: PMC7838273-42003 2020 1642 MOESM5 ESM.xlsx-Foglio1-DOWN
Study: PMC7838273
